Organism: Homo sapiens
Source: ChEA3 tissue library, lymphatic
Content: genes co-expressed with the factor in samples of this tissue

Co-expressed genes (300):
CCNI TNFAIP6 REL HIVEP2 AC010733.5 AP000936.1 AC131263.1 PPTC7 AC004824.1 AC004824.2 FOXP1 SESN3 PHACTR2P1 PRDM2 STC1 SETD2 CCR7 SIPA1L1 NECTIN4-AS1 CD55 OTUD4 RP11-712B9.6 DNAJC19P5 IGKV1-6 RP11-1113L8.6
MTRNR2L10 SPEN KDM6B GATAD2B PRDM4 MXI1 IGKV3D-7 KMT2A ATXN7 HIVEP1 MTRNR2L6 TP53BP2 CD44 RPL21P123 RP11-62J1.3 CXCL3 BACH1 CNST ZBTB21 MTRNR2L2 SLAIN2 MTRNR2L11 CLIP1 IL1B SMAD3
IGLJ3 WHAMM CTD-2370N5.3 CTA-276O3.4 AC005086.2 RAB21 IGKV3-20 B4GALT1 RP11-603J24.9 HLA-U ZHX2 BACH2 C12orf42 NFATC2 KAT6A EBF1 USP24 FGF9 PNRC1 PRRC2C CTD-2017C7.3 ATP5MFP6 PATL1 COBLL1 GID4
EREG FBXL20 SLC2A3 PIAS1 PLEKHA1 CCDC174 NAP1L6P RP5-1000K24.2 NSD3 SERPINB2 IGKJ4 OR7A5 RNMT KMT2E ETV3 AC007347.1 SCAF4 AKR1B10P2 NFKB1 GNA13 ZNF639 CYP2F2P RUBCN AC005086.1 KLF3
BAZ1A ETV6 HK2 ADAMTS9 MTRNR2L8 IGKJ5 KDM7A EP300 MTRNR2L5 EZR SLC12A6 ZXDB RP11-201O14.2 RPLP2 IGHV6-1 PRXL2C IGKJ3 NDE1 CTC-454I21.3 CXCL5 SNX9 ZEB1 PHF3 TAB2 ZNF571
SETD5 BRAF AC074338.4 RNF38 RP13-130D24.1 KLF7 FAM193A NFE2L2 RLF POGZ DNAJB7 AL645728.1 IGHJ3 ATXN2 TENT4B AL691477.1 RP11-386I23.1 PKNOX1 ZNF430 RP3-453I5.2 TSHZ2 ELK4 NR4A2 MS4A2 AC073657.1
AL365202.1 THAP2 USP36 IL1RN DCAKD RP11-266I3.1 RP11-253I19.4 TET2 ZNF175 CHD2 ELF1 AC107081.1 MEF2A AFTPH RP11-14I17.1 DYRK1A BRD10 RRAGC LY9 MAS1 SAMD8 IGLV2-28 MTRNR2L7 OR7E115P IGLV5-37
TLK1 PHLPP2 IGHV2-26 RP3-425C14.6 UBE2R2 PTGS2 RPL30 ZNF165 HOOK3 CDR2 ZNF506 AC004953.1 DDX18 FEM1C RP11-478C6.4 TRPV3 AL353898.1 PNPLA5 AC090154.1 RAB2B HMGN1P2 EGR3 AFF1 USF3 RP11-392O18.2
NYAP2 CCNT1 SERPINB9 FARP2 AL132640.1 KDM3A COX7CP1 SLC22A2 TACR1 MIMS1 AKAP6 RAB30 DSC1 RP11-109N23.5 SP1 SLC6A16 STAC2 HABP4 OPRM1 CFAP206 CREBBP TRAJ35 AP001052.1 WNK1 AL353662.1
SELE BMP5 LRRC37A5P AMD1P4 TRBV24-1 ZIK1P1 RP11-188C12.2 MAPK1IP1L SRARP SRSF12 SESTD1 UBE2V1P1 GOLGA5P1 IGLV2-5 CSNK2A2 VN1R83P IGHVII-23-1 OR7E26P FAM180A PPRC1 RFX7 PAPOLG SDE2 CTB-20D2.1 IGKV3D-20
TNIP3 NAF1 PRG4 PCF11 MTCO3P21 SLC19A4P ABCB11 TCP11L2 ZCCHC2 TRAJ32 ZCCHC7 FAM117B RP11-284B18.3 RP11-231P20.6 ASH1L IL1A PRDM14 OLA1P3 ZNF391 MMP19 RTBDN RP11-531F16.3 BOLL HYKK RP1-128O3.5
RP11-113K21.1 AKAP11 MOBP ATP6V0A2 TPT1P10 NIPBL NCOA1 NFAT5 SIRT1 VEZF1 NONOP2 ABCA1 RP11-182I10.1 CLLU1 ZSWIM6 HEATR6 EIF2AK3 LRRC8C RP11-44D5.1 RP11-274B21.1 MED13 RSBN1 EIF3EP2 CTD-2547L16.3 RPL21P8

Transcription factor: ARID5B (AT-rich interaction domain 5B)
